Organism: Homo sapiens
Source: ChEA3 tissue library, osteoblast
Content: genes co-expressed with the factor in samples of this tissue

Co-expressed genes (300):
LINC01556, RP11-244H18.4, CIAPIN1P, CCDC63, RP11-158C21.2, SCGB1D2, TREM2, S100A8, GPR87, MRPL46, POLR1H, ECSCR, RPL39L, KRT18P28, CTSLP1, ENHO, BEX2, COA4, ZBBX, CRYBG2, B9D1, HINT2, THYN1, ZNHIT3, RP11-321C24.4,
DEFT1P, RANGRF, BATF3, POLR2I, RNASEH2C, PSMB10, COA3, COX14, TMEM256, EXOSC1, SAC3D1, MRPL27, ZSWIM7, UQCC3, LAMTOR4, NDUFB11, UQCRQ, BOLA2B, MRPL16, CCL3L1, UQCRH, IFI27L1, COX6A1, MRPL51, SMIM26,
MEA1, CLPSL1, HSCB, MESP1, MRPL53, RPP25L, PARD6A, GLS2, COX7B, SCNM1, NTHL1, THAP7, COPS9, NUP37, MRPL55, RBMX2, SURF2, IFI27, ISG20, NAA38, ZSCAN16, TOMM6, SMDT1, SF3B5, RXRG,
CENPM, CKLF, TMEM160, NDUFA2, RPP21, RPA3, STRA13, RPP30, PPIH, LAGE3, MRPL22, PXMP2, CCL3, DCXR, PTTG1, MRPL52, ELP5, TEN1, POLR2H, SNAPIN, MRPL18, EMC9, TOMM5, UXT, DMAC1,
GCHFR, RHEBL1, NT5C3B, DDT, NDUFB7, NDUFS6, TUSC2, RP11-452G18.2, CSF2, ZMAT5, ATP5MG, TRIM51, TIMM8B, RPS21, DRC12, ATP5PD, MRPL23, BOLA2, RPS18, BLOC1S1, UQCR10, H2BC9, RPS29, ELOB, RPL39,
NDUFA3, ITGA2B, SDHAF1, USP17L6P, AC241585.1, TMEM14B, STX8, SIVA1, RBX1, FGB, DEFA1, RNF181, GADD45GIP1, MRPS21, COX4I1, PLAAT2, RBP7, CKS2, UBL5, CHCHD5, PDYN, PNKD, RPS17, CIAO2B, TMEM141,
HIKESHI, MACROD1, MRPL28, ANAPC11, RPL32, ZNF593, TRIAP1, RPL41, UQCC2, MRPL14, ARL16, SNRPD2, COA1, POLR2G, EXOSC4, PI3, RPL37A, NDUFA13, HINT1, SURF1, RP1-101G11.2, COX6B1, COX7A2, PFDN6, FAU,
PSME2, PECAM1, TIMM17B, SLC25A26, BID, RHOV, PPCDC, SPA17, MRPL54, CNFN, COX7C, MRPS22, CCL11, PQBP1, EIF3K, NDUFB10, CCDC51, C16orf95, ATP5PO, PSMA2, PLAAT4, MRPS23, COX5B, PSMB1, NSMCE4A,
DNPH1, MRPL57, EMC6, CCDC167, GFER, PAM16, SCAND1, SPATA24, SLX9, LYRM4, ROMO1, MRPS18A, ITGAE, COX8A, TRAPPC2L, FMC1, TNNI3, DGCR6L, PHF5A, NDUFV2, MRPS11, EXOSC5, LSM3, SDHAF2, ARL6IP4,
SNRPG, TRMT112, MRPL1, VAMP5, POLE4, STK16, NDUFA1, S100A2, PFDN5, CWC15, C12orf57, RPS15A, RPL30, ANKRD39, S100A3, NDUFB8, MAIP1, APOC1, POLB, NEDD8, RPL26L1, NDUFA11, ADGRE1, C11orf98, ZNF511,
TZMP1, CRLF2, RPS2P32, LRR1, KRABD1, MRPL40, SNRPC, IFI27L2, RPL38, LIPE, CKS1B, MRPL34, TMSB15B, ACOT8, CENPW, MRPL11, ETNPPL, NUDT1, CHAC2, PHYHIP, TMEM54, PSPHP1, AC138517.5, NDUFA6, TIMM10,
CCM2L, MRPS26, PSMA6, C19orf53, TMEM258, NDUFS8, H2AC25, RPS23, AC245100.1, KRT78, NDUFB9, MRPL33, RPS2P46, AP000568.2, COA5, HHATL, DPM3, SARNP, ISG15, TRNAU1AP, ISCA2, POLR2F, DHRS7B, FAM241B, PEX39

Transcription factor: NR5A1 (nuclear receptor subfamily 5 group A member 1)
